# MSpaaaaa

Organism: Caenorhabditis elegans
Source: WormBase anatomy annotations

embryonic cell

Genes expressed here (3):
- egl-18 (Putative transcription factor egl-18): WBPaper00004833
- elt-6 (Transcription factor elt-6): WBPaper00040986; WBPaper00004833
- myrf-2 (Myelin regulatory factor homolog 2, N-terminal): WBPaper00040986 | enriched, WBPaper00061340

Genes expressed here: WBPaper00040986 (9):
C25D7.10, cdc-5L, eor-1, lin-26, madf-10, nhr-49, pha-4, R144.3, rad-54.L2

Genes expressed here: enriched, WBPaper00061340 (299):
htz-1, F32D1.3, cps-6, rrf-2, dog-1, F28B4.4, C08B11.9, his-67, mec-12, W02C12.2, F21D9.11, nemp-1, epc-1, athp-3, C37C3.1, del-8, C45G7.4, his-24, lam-3, cya-1, C47D12.4, shc-2, Y41D4A.3, klp-19, Y46G5A.8,
C14H10.2, bath-10, lab-2, hmg-1.1, F53B1.2, fbxa-92, C27A7.5, cam-1, F07A5.4, nmtn-1, mob-3, snpc-3.4, gst-7, fbxc-34, sto-1, ekl-6, urb-1, C40A11.3, unc-34, wshc-2, fbxb-43, anr-35, unc-71, F40G9.6, C47B2.2,
pygo-1, tsg-101, unc-33, pud-2.2, spt-4, cpb-3, Y47G6A.31, lon-2, C16A11.10, tmed-13, fbxb-37, flh-3, ddx-52, irld-27, T25D10.4, W04A8.4, C03B1.10, mog-2, Y94H6A.3, rpc-2, ate-1, erh-2, vab-2, C40A11.4, fcp-1,
lim-7, phf-5, taf-5, sinh-1, T27F7.12, C40A11.2, glo-4, mog-7, T10H10.2, D2096.7, M03B6.4, daf-42, T27E4.5, egl-46, Y82E9BR.17, F53H2.3, T24A6.1, Y46G5A.7, thoc-7, T28B8.1, hda-2, fbxb-93, Y37E11AL.2, hlh-2, T02E9.5,
mfap-1, atz-1, C34F6.7, ify-1, kola-3, T24B8.3, hil-3, srh-35, sin-3, mrpl-45, ints-2, inx-2, F31F7.2, str-204, R06C7.6, egl-44, btbd-10, pop-1, C43E11.5, hil-2, C08F1.10, pot-1, tut-1, eya-1, K05F1.6,
mig-13, pes-4, C35D10.3, T04F8.9, sru-22, fbxc-19, W04C9.4, T24B8.4, W01A8.6, zag-1, exos-4.2, K04G2.12, ina-1, B0564.2, nhr-67, fbxb-44, F48E3.6, K06A9.3, C41D11.9, fbxb-42, unc-75, K07B1.7, lido-10, fem-1, F40G9.5,
M110.10, sld-2, fbxa-83, faah-2, wapl-1, zip-10, F40G9.18, ska-1, tol-1, C05A9.2, eyg-1, pgp-1, fbxb-35, sys-1, citk-1, lido-8, JC8.4, F21D9.1, Y53F4B.62, srg-31, mps-2, mnk-1, clec-102, mom-4, M70.5,
cest-34, W10D9.1, R193.2, ztf-6, ZK899.2, wdr-12, lido-12, R166.2, C40A11.6, vps-8, erl-1, toe-2, zeel-1, fbxb-77, mrck-1, hlh-14, F54C9.7, soem-1, mif-4, knl-2, C48D1.1, arp-6, pqn-59, ztf-11, sfxn-2,
pole-2, T03F1.6, T25E12.6, mis-12, cav-1, Y73C8B.2, cank-26, tfbm-1, hlh-19, EEED8.2, fbxb-78, F27E5.3, uev-1, ttr-54, gon-4, F10B5.2, gpa-9, C18A3.7, F08F8.7, C13F10.6, npr-25, gogo-1, hpl-2, ceh-34, cox-11,
F38A1.9, adah-1, dhhc-1, T16A1.10, F23B12.4, lido-7, col-99, sas-7, F46H5.3, lag-1, fbxc-51, Y39B6A.3, C32B5.15, hmg-1.2, Y17G9B.11, F14B4.1, nop-1, fbxb-88, Y38A10A.7, chat-1, F40G9.15, snrp-40.1, F45G2.9, cest-17, C24H12.1,
rtfo-1, C05B5.4, hpo-12, Y45F10C.1, F39B2.3, str-224, B0205.1, eif-4A3, ddx-27, F07A11.5, lact-3, Y17G7B.3, spi-1, twk-43, dct-1, ceh-27, F26E4.7, spdl-1, lido-9, pir-1, C27D8.4, JC8.7, Y48G1C.12, T09B4.2, F10D2.10,
ndc-80, ppk-1, C53A5.17, F28F9.2, cdl-1, C04A2.15, C33D9.13, C09E8.1, ztf-16, H09G03.1, cab-1, C34F6.5, duxl-1, T04H1.5, lido-11, ascc-1, ced-3, fnci-1, taf-6.1, fbxb-115, W01C8.5, Y47D3A.1, T02E9.6, oac-32

Identifier: WBbt:0006363
Parent terms: is a embryonic cell
